Organism: Homo sapiens
Source: GenCC gene-disease validity submissions

Genes (6):
- CACNA1E (calcium voltage-gated channel subunit alpha1 E): supportive (autosomal dominant, Orphanet) PMID:30343943
- GRIN1 (glutamate ionotropic receptor NMDA type subunit 1): supportive (autosomal dominant, Orphanet) PMID:34611970
- GRM7 (glutamate metabotropic receptor 7): supportive (autosomal dominant, Orphanet) PMID:34273994
- LGI1 (leucine rich glioma inactivated 1): supportive (autosomal dominant, Orphanet) PMID:40455867 PMID:41000458
- RHOBTB2 (Rho related BTB domain containing 2): supportive (autosomal dominant, Orphanet) PMID:29276004 PMID:39831600
- SLC32A1 (solute carrier family 32 member 1): supportive (autosomal dominant, Orphanet) PMID:36073542

Disease: early-infantile DEE
Identifier: MONDO:0800491
